Organism: Homo sapiens
Source: Enrichr library Rummagene kinases
Set type: gene sets mined from supplementary tables of open-access papers
Resource: https://rummagene.com/

Genes (18):
- AKT3 (AKT serine/threonine kinase 3)
- AR (androgen receptor)
- BCR (BCR activator of RhoGEF and GTPase)
- CCNE2 (cyclin E2)
- CDKN1A (cyclin dependent kinase inhibitor 1A)
- EP300 (EP300 lysine acetyltransferase)
- FN1 (fibronectin 1)
- GSK3B (glycogen synthase kinase 3 beta)
- GSTP1 (glutathione S-transferase pi 1)
- HDAC2 (histone deacetylase 2)
- MLH1 (mutL homolog 1)
- MMP2 (matrix metallopeptidase 2)
- NFKBIA (NFKB inhibitor alpha)
- PIK3CG (phosphatidylinositol-4,5-bisphosphate 3-kinase catalytic subunit gamma)
- PRKCG (protein kinase C gamma)
- SMAD2 (SMAD family member 2)
- SUFU (SUFU negative regulator of hedgehog signaling)
- TP53 (tumor protein p53)

Gene list: PMC6157291-12864 2018 5027 MOESM8 ESM.xls-MM-HS-05200-HS-GeneName A MAP3K14
Study: PMC6157291
